Organism: Homo sapiens
Source: DSigDB
Evidence: kinase inhibitor profiling, MRC panel

Targets (3):
- NEK2 (NIMA related kinase 2): 4.0% of control activity at 10.00uM
- MAPK15 (mitogen-activated protein kinase 15): 5.0% of control activity at 10.00uM
- AKT2 (AKT serine/threonine kinase 2): 7.0% of control activity at 10.00uM

Compound: SYK Inhibitor III
